Gene set: AIBL(WBbt:0003985)
Species: Caenorhabditis elegans
Database: WormEnrichr library Anatomic Associations WormBase 2018
Set type: genes associated with an anatomical structure

Genes (20):
- add-1 (Adducin-related protein 1;Class II aldolase/adducin N-terminal domain-containing protein)
- aptf-1 (Transcription factor aptf-1)
- eat-4 (Major facilitator superfamily (MFS) profile domain-containing protein;putative vesicular glutamate transporter eat-4)
- efn-2 (Ephrin RBD domain-containing protein)
- flp-20 (FMRF-Like Peptide)
- glr-1 (Glutamate receptor 1)
- glr-2 (Glutamate receptor 2)
- hst-6 (Heparan-sulfate 6-O-sulfotransferase)
- inx-1 (Innexin)
- lgc-57 (Glycine receptor subunit beta-type 4)
- mod-1 (Serotonin-gated chloride channel mod-1)
- ncam-1 (NCAM (neural cell adhesion molecule) homolog)
- npr-9 (Galanin-like G-protein coupled receptor npr-9)
- rig-1 (neuRonal IGCAM)
- rig-6 (Contactin rig-6)
- ser-4 (G-protein coupled receptors family 1 profile domain-containing protein)
- snet-1 (Protein snet-1)
- tab-1 (Homeobox domain-containing protein)
- tax-6 (Serine/threonine-protein phosphatase 2B catalytic subunit)
- wrk-1 (Ig-like domain-containing protein)
